Organism: Homo sapiens
Source: Harmonizome dataset Klijn et al., Nat. Biotechnol., 2015 Cell Line Gene Mutation Profiles
Set type: cell line
Association: gene-cell line associations by mutation of gene in cell line
Measurement: single nucleotide polymorphism by microarray

Genes (423):
IPO11, ZFYVE9, BTG2, HAGH, ELMO1, CARMIL2, PCDHA10, HIVEP3, EHHADH, PCDHA8, NR4A3, DUSP1, P3H2, ITGA3, ZNF511, TBC1D9B, FHIP1A, KRAS, PTDSS1, CCDC91, PCDHA2, IGFN1, DIP2B, SEC31A, PIK3C2B,
RIOX1, SLC35E4, GSPT1, LTA, PGAP6, MYH11, RNF40, ASH1L, LIMK1, FMNL3, TNK2, PTPN22, MAN2B1, KIAA0408, SYBU, HIF1A, PTPN7, RHPN1, ZNF628, CASP4, DMXL1, ANKHD1-EIF4EBP3, ZNF292, ANKRD9, TRIM33,
COL5A2, MBD4, NOX5, ARAP1, RBM23, RCAN1, CHD6, PIP5KL1, SNX27, ATF2, TPX2, S1PR1, PHLPP1, PHTF1, KCNV1, ZNF790, IBTK, PCDHA6, SKAP1, CCT4, OPTN, RELCH, PRPF19, PDK3, BACH2,
PCDHA9, QTGAL, PIK3C3, BPTF, CIAO1, OSTF1, DOCK6, CDK5RAP2, KIF4B, IGHMBP2, PCDHA12, ARHGEF11, ZSCAN18, HSPA1L, IL16, TSR1, HYCC2, ANKLE2, WDR44, EHMT1, ZNF773, GDAP1, ZNF205, USP54, STRIP2,
IRF4, ORAI1, BTBD10, PDIA3, HCLS1, ARHGAP19, CANX, TLE3, GPR63, CELF2, SLC20A1, CCNH, DTL, IKZF1, ATP2A3, ERBIN, KMT2D, GOLGA5, KRT80, STX1A, KDM6B, BTN2A2, RAD51D, FBXO33, CCDC9B,
TBC1D1, ERF, PGM2L1, CHD1, ABCA1, ALDOA, TPP1, MLEC, NFATC1, TNKS2, SOX9, ANPEP, CILP2, QSOX1, VPS13A, ZZZ3, SFXN4, ZNF711, DIXDC1, LTBP1, SUPT6H, ZKSCAN8, SMARCC2, MRPL34, TCTN3,
CCDC88B, GRAMD1B, PPFIA3, COL27A1, TANC2, PER2, CCDC57, ACTBL2, TIPRL, ATF7IP, UBE3A, PLCB1, ASPM, RSRC1, THOC7, NFXL1, CD53, PIP5K1C, MRPL44, PCDHA11, RPAP2, IL11, PPARA, THOP1, CCT3,
ZNF585A, THEMIS, WDFY3, REST, CHD9, SLC9A2, GMFG, MPST, TOP2B, ZNF121, FNIP2, JAK2, RIPK2, FXR2, SYT16, RASGRP2, DUSP2, MALT1, GIGYF2, OPA1, TLR6, LTB, PCDHAC2, PTPRF, TCF7,
CCR7, ITK, MUC16, MRTFA, DCPH1, TMOD2, KIF18A, AFAP1, GTF3C1, FAM161A, USP38, ADAMTS6, VPS53, ZNF616, ASH2L, NUP93, PSD, ADD3, RAPGEF6, GPRIN1, TRPS1, TRIM26, SDCCAG8, CEP170, SCAF1,
ARAP2, ATAD2, ATXN7L2, RHBDD1, CGNL1, ERMP1, ZGRF1, FIGN, TP53INP1, SATB1, NUP160, LAPTM5, FBXO34, ZNF610, NCOA2, SPATA2L, PLCG1, NES, FLNC, TTC27, NHLRC2, ZNF776, DENND4B, IRAK1, KLHL11,
SPAG1, TRAPPC10, AOPEP, CTTNBP2, RBL1, UBR5, PCDH7, ZNF880, MACF1, ZFHX4, IL21R, GALNT18, RPRD2, TIAM1, ITPR3, SLC29A1, RIC8A, ZNF512, FYN, BSG, TGOLN2, PCDHA7, NR4A1, OXLD1, DOCK2,
SPPL2B, PDE4DIP, AKAP13, MAPK8IP3, FHOD1, MTR, KMT2B, RABEP2, NIBAN1, CD27, TP53, LY6S-AS1, USP34, TUT4, PTBP2, CEP72, ZAP70, PITPNM2, KLF10, RCOR1, HTT, SLC7A6OS, ZFP62, SP100, ITGAL,
ZNF142, SLC9D1, ALMS1, LYAR, APAF1, PCDHAC1, IRF6, PDGFB, LEMD2, WIZ, NDE1, PCDHA1, TTC39B, FOCAD, GLG1, MYH9, TGM2, ZNF283, MAP7D1, SLC44A3, ADGRL2, FAM171A1, KRT75, SNTB2, ATG2B,
PCLO, PIK3CD, FAM193A, CSK, MYO19, BCL11B, ERAP1, ZNF594, DLG5, CIT, HROB, PARG, STK39, MOB3A, STEAP1, GSKIP, ZNF12, HECTD4, WAS, LAMA3, PLEC, CDC26, LEF1, MRPL18, SLC46A1,
N4BP2L2, KCNQ5, PCDHA5, CNTN1, MAP3K9, RHOBTB3, IFT140, BEND3, ANGPTL2, EGR2, WDR90, UCP2, ARB2A, PARP10, MANEA, PTPRC, KAT6B, PBX4, SP110, MYOF, BRI3BP, RSRC2, EPS15L1, MROH1, SMARCD3,
FDXR, PCDHA4, ATG3, SLC25A24, DHTKD1, PCDHA13, SCYL2, TYK2, ANKHD1, KIZ, KCNA3, B2M, DIPK2A, CFAP119, MYCBP2, GPR65, B9D2, RBM10, ENGASE, HSPA14, TBC1D10C, RBM38, XYLB, ATP13A2, ITGB7,
PCDHA3, ATP13A3, SELENOK, STAU1, SCAMP5, SATB2, BRCC3, MARF1, SCPEP1, KDM3B, ADAMTS15, SERPINE1, CORO1A, SHPRH, CD6, ARVCF, CCND2, PAK4, RIMS3, NTHL1, NEO1, DOCK3, SASH3

Gene set: NCI-H2009
